Organism: Homo sapiens
Source: Harmonizome dataset GWASdb SNP-Phenotype Associations
Set type: phenotype
Association: gene-phenotype associations by manual GWAS curation
Measurement: genetic association by data aggregation from genome-wide association and other genetic association studies

Genes (694):
HLA-DRA, KITLG, IL23R, LPP, STAT4, TSBP1, DMRT1, ATG16L1, NOTCH4, TNXB, BLTP1, ITGAM, BAK1, CLPTM1L, OTUD3, DGKK, ATXN2, ERBB3, HLA-DPA1, BAG6, ATF7IP, TAP2, MCCD1, CARINH, TERT,
HLA-F-AS1, SP140, EHMT2, CLEC16A, HLA-DMB, C2, NAA25, CD58, NKX2-3, GLIS3, ETS1, CTSH, HLA-DQA2, HLA-DQB2, HLA-DRB4, IL13, EVI5, TAGAP, ZGPAT, CFB, MAD1L1, TRAF1, TNFRSF1A, IRF4, TNFSF14,
AHI1, TNPO3, LACC1, BTNL2, IL7R, PUS10, TNIP1, HLA-DQA1, TNFAIP3, GSDMB, HPGDS, CEP43, MST1, MMEL1, LINC00336, ITPR3, BACH2, RFWD3, SOX5, ANKRD55, CD86, SIRPG, IL2RA, HLA-DMA, CCR6,
CD69, IFIH1, PRKD2, CYP24A1, CLSTN2, PHACTR2, METTL1, CDSN, PSORS1C1, POU5F1, CSMD1, CTLA4, CBLB, CENPE, STAT3, PTPN2, TNFSF15, TCF19, SLC30A7, RELN, KIF1B, ELMO1, ERBB4, TRAPPC9, BANK1,
SLC24A3, RNF5, BRD2, NCOA5, SMAD3, SPRED2, PPT2, CDKAL1, ZMIZ1, MCM3AP, STAT2, LOC100506459, ITLN1, JAZF1, PARD3B, RBFOX1, GRM7, AGAP2, INAVA, HORMAD2, ATXN2L, SBNO2, DHX16, ICOSLG, AGER,
CD247, TIMMDC1, MALT1, CADM2, ARHGEF3, AGBL1, IGF2, CD6, PPM1E, PHRF1, ACOXL, DKKL1, MAPK1, ZNF767P, SKAP2, ICOS, RNASEL, HLA-DPB1, COL25A1, PXK, TGFBR3, PLEK, PVT1, ARHGAP31, CD40,
MERTK, SPATA2, CLECL1, MPV17L2, CD226, C6orf15, ADAD1, UCK2, PITX1, UBASH3A, CIMAP1B, BATF, SLC15A2, CTNNA3, MLANA, LOC100506047, ZFP90, SLC25A44, SLC44A4, IL17REL, MACIR, FAM107A, ITGA4, FSHR, PRDM14,
HLA-F, RPS6KB1, KCNMA1, MANBA, ZBTB46, PRRC2A, HSPA1L, WHR1, MGAT5, EPS15L1, SKIC2, HCG22, PRKRA, HACE1, SPEF2, LOC100294145, NELFE, SAE1, TTC7A, TEX14, NBAS, IRF8, AK5, SUMF1, PTGFRN,
MSH5, TMEM39A, MPHOSPH9, SNHG28, MYNN, PDE3A, PCDH11X, SYK, IFNLR1, VAV2, ZNF433, ARHGEF10, PVR, KIF21B, GRB10, GPC5, TRIM31, KANK1, ADD2, EYS, AKAP9, MUCL3, LEKR1, LRP1B, ASAP1,
PDZRN4, LINC01551, CACNA2D3, NDFIP1, DNAJB11, CDK14, RAPGEF5, FCRL3, RPL5, RREB1, PCDH9, NRXN1, FARP2, MOG, EGFL6, NLRP11, CHST12, TRIM2, AOPEP, C1GALT1, RMDN2, PLCL2, ALPK2, CARMIL1, RARS1,
CALCR, TIAM1, TOGARAM2, PCSK5, CELA2A, MALRD1, GLI2, TLL1, LIPG, SLC51A, AXDND1, YWHAG, MET, CNNM3, F13B, LILRB4, OPCML, TG, ARHGAP35, CLPB, KPNB1, IL12A, LOC100506023, NCKAP5, GPR75-ASB3,
DTNB, ZFAND4, POPDC3, CNTNAP2, SAMD12, VTI1A, POU2F3, FHIT, PDE1A, SMAD6, DDX39B, AKAP13, IMMP2L, HSDL1, ETV6, ZC3HAV1, APP, KLHL32, CPS1, PTPRJ, CDH18, PCDH7, DYSF, DIPK1A, HS6ST3,
TRIM10, HDAC9, SDCBP2, TRMT2A, NXN, TBC1D4, GALNT10, HSP90AA6P, CLDN14, RNF213, TNKS, PALS1, EFNA5, APBB1IP, MCTP2, CNDP2, FRMD5, LOC339975, SPINT1, METTL2A, SUPT3H, CHN2, GPR149, BSG, DERA,
DGKQ, EGFR, AIG1, MAP2, SPMIP2, DPPA2, RYR2, MDGA2, SHLD1, GALNT1, MAGI1, ARFGEF1, SLC26A3, PKIA, HEMK1, RBMS3, MCTP1, MAML3, CCHCR1, CYFIP1, NKAIN2, GATC, ALDH1A2, CADM1, PLK3,
EVA1A, HSD17B2, CD300A, RNF144B, DNAH6, CASZ1, ITPR1, ZNF423, GARIN2, NSD1, CASK, COL27A1, CDK8, SLIT3, NPHS2, UBASH3B, ABCC6, DENND1A, CHST11, CYP2C8, BMPR1B, ANKFN1, ZNF385D, ADAMTSL3, TPK1,
ERG, PXDNL, CHD9, NRXN3, LRRC4C, PSORS1C2, ANKRD26P3, GRIK1, NRG1, GALNT17, MAP4K4, CTNND2, STX8, E2F5, USH2A, MAGEB10, SUSD5, SLC6A3, TNP2, PRICKLE1, CDH13, NOL8, ST6GALNAC3, LOC388210, KIAA1671,
CACNA2D1, CPVL, CELSR1, USP45, MUC22, CAPSL, PAX2, PTCHD1-AS, DSE, P3H2, CPE, SLX9, TOGARAM1, PTPRD, GRIN2B, FGF12, KCNJ3, AOX2P, LHPP, ALPK3, NRG3, DEUP1, RPS6KA2, SDHAF3, LPA,
VIT, RHD, CLCN6, KSR2, ARHGEF12, KCNIP1, MUC21, SYN3, SECTM1, TMEM248, ZBTB7C, ZBTB20, CRACD, MYLK, SCFD2, ZNF652, CPNE4, CENPP, ZNF407, EIF2B3, AACS, KCNQ1, FMN2, DCLK1, MEMO1,
LINC00540, FRMD4A, ARMC8, RIN2, BABAM2, SPAG16, ADGRA3, TRIM26, EIF2S1, ASB3, TAFA5, PELI2, CCSER1, CAMTA1, APOM, CACNA1C, DNAAF4, CFAP43, NEGR1, A2ML1, EPHB2, DENND4B, PTPRS, PTPRK, PLXNA2,
PTCH2, LDB2, ESRRG, SEZ6L, COL13A1, FBLN1, C6orf89, ASS1, EIF3E, SRD5A3, TFEC, NGEF, CNTN6, ROBO2, TMEM87A, TSPAN15, OSBP2, BRD1, PTPRM, HDAC4, TNIK, NCF4, IL6, EPHA6, SFSWAP,
LOC158435, RPS6KA1, ARHGAP17, PPP3CA, ZFP69, NMRAL2P, MICAL3, SLC8A1, TBC1D22A, MTUS2, AP1S3, IL7, CLASP2, RAB3B, PRR16, GBA3, MACROD1, KIF13B, LIMCH1, MLPH, KIAA1217, DOP1A, HNRNPLL, RRP1B, OSBPL5,
RERG, GATAD2B, MIS18BP1, ZFPM2, ALK, ECM2, RGS7, SLC39A1, PLPP3, ARMC9, GFI1, LNX1, KDM4C, TSPAN16, IRAK2, GRIK4, ABCC11, LOC339862, UMODL1, SCHIP1, SORCS1, HS3ST4, AKNAD1, SERPINB11, PCDH15,
GARIN1B, GIMAP1-GIMAP5, DSCAML1, NOL10, NAV2, TENM4, CENPM, AGPAT1, PRKCB, CHODL, WDR72, PRKG1, RSPO2, NPAS3, DMPK, PLD5, C1QB, ANKS1B, WHRN, MRPL47, KCNB1, LUZP2, NTM, LOC728755, ASPA,
IQCJ, TMEM132D, ELOVL6, UBE2W, LAMA2, ASTN2, ATP6V1E1, SBF2, SMAD7, SUSD3, ST8SIA6, DOCK2, SEMA5A, SORBS2, CADPS2, FBXO32, USP8, TMEM183A, SPIDR, SCLT1, SEZ6, CDH4, GALNT13, DNM3, MYO3B,
LRRK1, ERN2, LINC00687, FAT4, RANBP1, UNC5B, RAD21, FAM111B, SCUBE1, TRMT9B, LRP5L, PDZRN3, ENTREP2, OSBPL1A, CFAP61, ERC2, ABCC5, TMEM165, ITGB2, FAM163A, CLOCK, PELP1, THADA, GALNTL6, CLIC5,
SAMD3, NXPH1, PTGER3, NUP160, IRAK3, ATXN1, SNAP25, SPTBN1, KIF16B, LYN, CCDC174, FRMD6, CTIF, ARHGAP15, SRGAP1, MACROD2, CD38, NKAIN3, SLIT1, CFAP299, SEMA3E, MAN2B2, DCAF4, SGK1, CSPP1,
SCN3A, PADI3, CNTN5, LINC00578, SLC9A9, SGCD, FGF6, MICOS10-NBL1, TOX, DAB1, KMO, LINC01621, SNCA, CTNNA2, ICAM3, PDZD2, CDH11, TTYH2, PDCL2, CHD2, IL12RB2, IKBIP, HAPLN1, APAF1, ABCA8,
ZFYVE1, SLC2A5, PAK5, TCF3, TAFA1, CPM, CACHD1, NBEA, RBFOX3, MXD1, HDGFL3, DIAPH1, BMP6, CYB5B, LOC440600, KLRB1, RGS5, DSCAM, STK39

Gene set: abnormality of male external genitalia
An abnormality of male external genitalia. (Human Phenotype Ontology, HP_0000032)
Link: http://jjwanglab.org/gwasdb/gwasdb2/gwasdb2/go_trait/HP:0000032
